Organism: Homo sapiens
Source: Enrichr library Azimuth Cell Types 2021
Set type: marker genes of a cell type
Resource: https://azimuth.hubmapconsortium.org/

Genes (10):
- ERBB4 (erb-b2 receptor tyrosine kinase 4)
- DPP10 (dipeptidyl peptidase like 10)
- ABTB3 (ankyrin repeat and BTB domain containing 3)
- ZNF804A (zinc finger protein 804A)
- GRIA4 (glutamate ionotropic receptor AMPA type subunit 4)
- SDK1 (sidekick cell adhesion molecule 1)
- ADAMTS17 (ADAM metallopeptidase with thrombospondin type 1 motif 17)
- MYO16 (myosin XVI)
- SLIT2 (slit guidance ligand 2)
- PVALB (parvalbumin)

Set: Pvalb+ GABAergic Neuron CL0000617
